ATC Code R03D
Homo sapiens, Enrichr library MAGMA Drugs and Diseases

Set type: genes mapped to variants associated with a trait
Resource: https://github.com/nybell/drugsets/tree/main/DATA/GENESETS

Genes (12):
PDE3A, PDE3B, PDE4B, ADORA1, PDE4A, PDE4C, PDE4D, PDE5A, ADORA2B, HDAC2, ADORA3, ADORA2A
